GO term: transporter activator activity
Species: Rattus norvegicus
Database: Gene Ontology annotations
Description: Binds to and increases the activity of a transporter.
Identifier: GO:0141109
Parent terms: is a molecular function activator activity; is a transporter regulator activity
Child terms with annotated genes: channel activator activity (20)
Aspect: molecular function
Evidence codes: IEA electronic annotation; IMP mutant phenotype; ISO sequence orthology

Genes annotated directly (1):
- Stk39 (serine threonine kinase 39): enables, IMP (has input Slc12a2) PMID:12740379

Genes annotated directly: enables, ISO (5):
Sumo1 Atp1b2 Tmem237 Hfe Atp1b3

Genes annotated directly: enables, IEA; ISO (5):
Ace2 Atp1b1 Cltrn Pdzk1 Wnk3

Further genes annotated to more specific terms (20):
- Abcc9 (ATP binding cassette subfamily C member 9)
- Actn2 (actinin alpha 2)
- Akap9 (A-kinase anchoring protein 9)
- Akt1 (AKT serine/threonine kinase 1)
- Ank2 (ankyrin 2)
- Ank3 (ankyrin 3)
- Arfgap2 (ARF GTPase activating protein 2)
- Cachd1 (cache domain containing 1)
- Fhl1 (four and a half LIM domains 1)
- Gnao1 (G protein subunit alpha o1)
- Gnb1 (G protein subunit beta 1)
- Lrg1 (leucine-rich alpha-2-glycoprotein 1)
- Lrrc26 (leucine rich repeat containing 26)
- Lrrc38 (leucine rich repeat containing 38)
- Lrrc52 (leucine rich repeat containing 52)
- Lrrc55 (leucine rich repeat containing 55)
- Nherf1 (NHERF family PDZ scaffold protein 1)
- Rangrf (RAN guanine nucleotide release factor)
- Stim1 (stromal interaction molecule 1)
- Sting1 (stimulator of interferon response cGAMP interactor 1)
